# TBX4 (T-box transcription factor 4)

Organism: Homo sapiens
Source: ChEA3 tissue library, adipose
Content: genes co-expressed with the factor in samples of this tissue

Co-expressed genes (300):
SFTA3, PFN1P1, RP13-75G22.1, CTC-448F2.3, RP11-90H3.1, KRT18P43, RP11-759L5.2, AC125238.2, SEPTIN7P7, HNRNPKP1, RPL10L, RP1-22N22.1, VTI1BP3, RAB6C, RP5-854E16.2, RP1-3E10.2, DDX6P1, YWHAQP7, SEC14L3, SNX6P1, RP4-580O19.2, SP3P, CYCSP48, RP11-77P16.1, YWHAEP5,
TUBB4BP2, CTD-2102P23.1, CTD-2122P11.1, RP11-369G6.2, EIF3LP3, CCT5P2, CTD-2501O3.2, RPS19P1, SBF1P1, RP11-286H14.4, RPS4XP19, RP11-39C10.1, IGBP1P4, SUMO1P1, CTD-2200P10.1, HSP90B2P, EEF1A1P27, EEF1A1P38, RP11-334L9.1, UBBP4, SLC31A1P1, RP11-77I22.4, ZFYVE9P1, RPL5P29, RP11-252I13.1,
AC017079.3, RANP5, AHCYP7, B3GAT3P1, CTB-85P21.1, RP5-836E8.1, BTF3L4P1, RP11-641C17.1, ATP6V1E1P1, ARL2BPP2, CCNQP1, RP11-343B5.1, HSPD1P7, RP3-406A7.3, AC091654.7, HLA-G, RP11-30M20.1, AC017081.2, RP11-385M4.2, RP11-272G22.2, RPS23P7, MEMO1P3, RP11-481K9.4, HSP90AB6P, EEF1A1P10,
RP11-666O2.5, YWHABP1, HSPD1P8, ENTR1P2, RP6-218J18.2, CTNNA1P1, NKX2-1, GSTA7P, BTF3L4P3, RP11-215P8.1, CDV3P1, ST13P18, HNRNPCP10, RP11-447H19.1, AC078899.1, TBPL2, RP11-361A23.3, TECRP2, RP11-154D3.1, HLA-DRB8, RP1-136J15.5, RP11-567G24.1, RP11-265B8.5, AL138479.3, PON1,
RP1-182O16.1, AC026271.5, RP11-389O22.4, RP11-804H8.5, VEZF1P1, RPL29P24, BRWD1P1, COX5BP1, TUBAP2, RP5-972B16.2, RP11-104D3.2, ARL6IP1P1, ATP5F1AP7, RP11-829H16.2, SEPTIN7P8, NPM1P52, HMGB1P12, RP11-126D17.1, DYNLL1P3, OLA1P1, UBBP1, RP11-129H15.4, AC010492.2, RPL21P6, RP11-512F24.1,
PA2G4P2, RBMXP1, VPS35P1, RPSAP31, BTF3P4, AC009413.2, PTMAP8, RP11-329A14.2, RPS17P2, CNOT7P1, EEF1A1P7, AC016716.1, RP11-730G20.2, TUBB8P6, HNRNPH1P3, KRT19P1, RP11-452K20.1, RP11-543B16.2, RP11-440K22.1, RP11-347H15.2, RP11-166J22.1, AC068137.13, GYG1P3, CTD-2061E19.1, EEF1A1P29,
SETP1, AC108039.1, EIF5AP2, RP11-956A19.1, PSMC1P11, EEF1A1P15, HNRNPA1P18, RPL7P57, RP3-406A7.1, PSMC1P3, RANP6, RPL36AP6, RP11-313E4.1, RP11-1084J3.1, CNN2P10, CCT4P1, RP11-214N15.5, RP11-147K6.2, AC114755.4, HNRNPA1P64, RPSAP23, RP11-458F8.3, RPSAP25, FOXJ1, PHF2P2,
HMGN2P40, EXOC5P1, RPL4P4, GMCL2, AC104076.2, RP4-775C13.1, RPL31P11, AC006445.6, ANP32AP1, RPS8P6, RP4-803A2.1, RPSAP28, RP5-934G17.6, CDK7P1, RP11-356M20.1, RPL21P13, RP11-204K16.1, CYCSP33, FLT1P1, H3P38, RP1-28C20.1, BTF3P7, RPL10P1, RP11-229A12.2, CDC42P5,
TUBB8P9, RPS8P3, RP11-367J7.4, RP11-416L21.2, PRKAR1AP1, RP11-42O15.2, NPM1P43, CALM2P3, EIF4HP1, RP11-296A18.5, PKLR, RP11-490K7.1, DCAF8L2, PROS2P, EEF1A1P17, EIF4A1P6, TBCAP1, ATP5MC2P1, TUBB8, AF131215.1, RP11-85G20.2, TUBB1P1, PTBP1P, RP11-379K17.5, RPS4XP21,
ATP5F1BP1, RPL7AP60, RNF5P1, TINAG, RPS15AP9, PFN1P11, AC111200.7, RPS4XP10, RPL17P51, RP3-417G15.1, RP11-305L7.5, RPS3AP22, RP11-241J12.3, RP11-7D5.2, RPL12P21, MYL6P2, PPP1R2P6, KB-1205A7.1, NACA4P, RPSAP11, SUCLA2P3, PGAM1P2, AC099535.4, RP1-146I3.1, PIN4P1,
FCF1P6, KRT8P5, CTC-398G3.2, PDIA3P1, RP11-267N12.2, RPL34P33, AC009502.1, RPL7P11, HNRNPA3P2, RP11-615I2.3, PABPC3, RPL18P13, CBX3P5, HNRNPH1P2, SEC14L4, HSPA1L, SUMO4, PSMD8P1, SLC25A5P5, RP1-241P17.4, MTHFD1P1, HSPD1P2, RPL17P20, MTND5P10, EEF1B2P2,
RPL24P4, RP11-795H16.2, AC079305.5, FASLG, RP11-265G8.3, RPL12P4, DAZAP2P1, BRD7P5, HNRNPA3P15, NPM1P46, RHBDF1P1, PPP1R14BP2, RP11-164H5.1, AC016712.2, DHX9P1, AC083862.6, GNAI2P1, RP11-28P17.3, PKMP4, RP11-815J4.5, TUBB4BP7, RP11-177C12.4, RP11-1012A1.7, PMPCAP1, RP11-172C16.4
